Musculoskeletal Diseases
Homo sapiens, Enrichr library DisGeNET

Set type: genes associated with a disease
Resource: https://www.disgenet.org

Genes (12):
- PPARGC1B (PPARG coactivator 1 beta)
- FLNB (filamin B)
- IFIH1 (interferon induced with helicase C domain 1)
- COL5A1 (collagen type V alpha 1 chain)
- TNF (tumor necrosis factor)
- ACE (angiotensin I converting enzyme)
- PPARGC1A (PPARG coactivator 1 alpha)
- VDR (vitamin D receptor)
- BMP4 (bone morphogenetic protein 4)
- P2RX7 (purinergic receptor P2X 7)
- MCAM (melanoma cell adhesion molecule)
- IS1 (Adolescent idiopathic scoliosis)
